Cell type: Pericytes, NA
Species: Homo sapiens
Database: singleCellBase
Papers: Intra-and Inter-cellular Rewiring of Human Colon during Uicerative Colitis
Tissue: NA

Markers, PMID 31348891 (42):
AR, BGN, CCDC3, CD36, COL5A3, COX4I2, COXFA4L2, CSRP2, EBF1, EDNRA, EFHD1, EGFLAM, FAM162B, FOXS1, FRZB, GJA4, GJC1, GUCY1A1, GUCY1B1, HEY2, HEYL, HIGD1B, IGFBP7, ITGA7, KCNE4,
KCNJ8, LGALS1, MCAM, MGP, MYL9, NOTCH3, NR2F2-AS1, PDGFRB, PTGIR, RASL12, RBPMS2, REM1, RERG, RGS5, STEAP4, TNS1, TPPP3
